# hiv; tuberculosis; cleft lip with cleft palate; cleft lip without cleft palate

Organism: Homo sapiens
Source: Harmonizome dataset GAD Gene-Disease Associations
Set type: disease
Association: gene-disease associations curated from genetic association studies
Measurement: genetic association by data aggregation from genome-wide association and other genetic association studies

disease cluster belonging to disease group infection (Genetic Association Database)

Genes (9):
- IL6 (interleukin 6)
- IL12A (interleukin 12A)
- TGFA (transforming growth factor alpha)
- IL1R1 (interleukin 1 receptor type 1)
- TNF (tumor necrosis factor)
- IL10 (interleukin 10)
- IL1A (interleukin 1 alpha)
- IL4R (interleukin 4 receptor)
- IFNG (interferon gamma)
